# Hypermelanotic Macule

Organism: Homo sapiens
Source: Harmonizome dataset DisGeNET Gene-Phenotype Associations
Set type: phenotype
Association: gene-phenotype associations curated from genetic association studies
Measurement: genetic association by data aggregation from genome-wide association and other genetic association studies

A hyperpigmented circumscribed area of change in normal skin color without elevation or depression of any size. (Human Phenotype Ontology, HP_0001034)

Genes (58):
SMARCAL1 TNFRSF1A CPOX ST3GAL5 GJB4 XYLT2 ARID2 ERCC2 WRAP53 NHP2 KDM6B ERCC4 KDSR MLH1 NCF1 XYLT1 ACP5 TERT DDB2 INSR NOP10 GJB3 GJA1 ABCC6 MYH9
XPC PIK3CA FGFR3 ACTB GNAQ CYBB C1S ERCC3 KIT DKC1 C1R CYBC1 IL6 NCF2 ERCC5 ABCB6 MVK ATP2A2 PMS2 CTC1 USB1 RTEL1 GNAS GPNMB MSH2
TINF2 PARN MSH6 CYBA XPA MMP2 NCF4 STK11

Link: https://www.disgenet.org/browser/0/1/0/C1842774
